Organism: Homo sapiens
Source: Harmonizome dataset COSMIC Cell Line Gene CNV Profiles
Set type: cell line
Association: gene-cell line associations by copy number variation of gene across cell lines
Measurement: copy number variation by microarray

Low copy number (4):
TMEM50A, RHD, OR52N5, OR52N1

Gene set: VMRC-RCZ
Human renal carcinoma cell line. (BRENDA Tissue and Enzyme Source Ontology, BTO_0003715)
